Set: NF-kB non-Canonical Signaling
Species: Homo sapiens
Database: Enrichr library Elsevier Pathway Collection
Set type: genes taking part in a curated pathway
Resource: http://www.transgene.ru/disease-pathways/

Genes (28):
- TNFRSF17 (TNF receptor superfamily member 17)
- CD40 (CD40 molecule)
- REL (REL proto-oncogene, NF-kB subunit)
- TNFRSF1A (TNF receptor superfamily member 1A)
- TNFRSF11A (TNF receptor superfamily member 11a)
- CD40LG (CD40 ligand)
- CHUK (component of inhibitor of nuclear factor kappa B kinase complex)
- LTB (lymphotoxin beta)
- CAMLG (calcium modulating ligand)
- NFKB1 (nuclear factor kappa B subunit 1)
- TNFRSF13C (TNF receptor superfamily member 13C)
- LTBR (lymphotoxin beta receptor)
- TNFSF11 (TNF superfamily member 11)
- BIRC2 (baculoviral IAP repeat containing 2)
- TNF (tumor necrosis factor)
- TNFSF13 (TNF superfamily member 13)
- CXCL12 (C-X-C motif chemokine ligand 12)
- RELB (RELB proto-oncogene, NF-kB subunit)
- ICAM1 (intercellular adhesion molecule 1)
- NFKB2 (nuclear factor kappa B subunit 2)
- TRAF6 (TNF receptor associated factor 6)
- TNFRSF13B (TNF receptor superfamily member 13B)
- TRAF3 (TNF receptor associated factor 3)
- TRAF2 (TNF receptor associated factor 2)
- TNFSF13B (TNF superfamily member 13b)
- RELA (RELA proto-oncogene, NF-kB subunit)
- MAP3K7 (mitogen-activated protein kinase kinase kinase 7)
- MAP3K14 (mitogen-activated protein kinase kinase kinase 14)
